GO term: starch binding
Species: Macaca mulatta
Database: Gene Ontology annotations
Description: Binding to starch.
Identifier: GO:2001070
Parent terms: is a polysaccharide binding
Aspect: molecular function
Evidence codes: IEA electronic annotation

Genes annotated directly: enables, IEA (4):
FAM47E, EPM2A, GPCPD1, STBD1
